Organism: Caenorhabditis elegans
Source: Alliance of Genome Resources disease annotations
Evidence codes: IEA electronic annotation

Associated genes (1):
- cyk-1 (WAPL domain-containing protein): implicated via orthology, IEA based on DIAPH3 (Hsa), Diaph3 (Mmu), dia (Dme)

Disease: autosomal dominant auditory neuropathy 1
An autosomal dominant nonsyndromic deafness characterized by preservation of outer hair cell function and abnormal or absent auditory brainstem responses that has material basis in heterozygous mutation in the DIAPH3 gene on chromosome 13q.
Identifier: DOID:0060690
Synonyms: auditory neuropathy, nonsyndromic dominant; AUNA1; DIAPH3-RELATED CONDITION; NSDAN
Parent terms: is a autosomal dominant nonsyndromic deafness; is a Auditory Neuropathy
